# spinocerebellar ataxia 25

Organism: Mus musculus
Source: Alliance of Genome Resources disease annotations
Evidence codes: IEA electronic annotation

An autosomal dominant cerebellar ataxia that is characterized by ataxia and sensory neuropathy, has material basis in repeat CAG expansion on chromosome 2p15-p21.

Associated genes (1):
- Pnpt1 (polyribonucleotide nucleotidyltransferase 1): implicated via orthology, IEA based on PNPT1 (Hsa)

Identifier: DOID:0050974
Synonyms: SCA25; spinocerebellar ataxia type 25
Parent terms: is a autosomal dominant cerebellar ataxia
